SCAI (Homo sapiens): relations recorded in MSigDB transcription factor motif sets

SCAI has its expression controlled by EGR2; EGR4; ESRRA; MEF2A; RUNX1; SOX9; TCF3; ZHX2.